PRDM8 (PR/SET domain 8)
Homo sapiens, ChEA3 tissue library, skin

Content: genes co-expressed with the factor in samples of this tissue

Co-expressed genes (300):
FOXD1, NETO1, SPANXA1, SPANXA2, HAS2, APBB1IP, RP11-529P9.1, PPM1AP1, TCP11, RP11-496I2.5, AC009238.8, RP11-564P9.1, RP11-752P2.2, RP13-16H11.9, SLCO1B3, VIM, MYO7B, CTB-60B18.6, HMGA1P1, TMEM158, CGB2, FZD8, TMEM200A, ANTXR2, ELK3,
CTB-60B18.15, TRAM2, MARCHF4, PPP1R18, EXT1, STEAP3, FGF1, KCNMA1, NTSR1, EMP1, MAGEA1, MSN, OR2L13, CACNA2D4, TMPRSS15, IGKV1OR-2, RCN1, ANPEP, CGB8, CORO1C, KRTAP4-16, PNMA1, TIMP2, AL008723.1, FOSL1,
CTB-60B18.17, CCBE1, SAMD10, PID1, HNRNPLP1, SCRN1, GS1-44D20.1, PALM2AKAP2, TRIM8, NRP1, FAM180A, MAP2K3, RGMB, TPM4, KIRREL1, IGHV1OR15-6, PLBD2, SLC16A3, PEA15, PKM, ZDHHC7, INSYN2B, EIF5, BCAR3, CSAG4,
CPXM2, FAM20C, RIPK2, LASP1, NCEH1, TMEM200B, ZHX3, GABRB1, DNMBP, DUSP8P5, RAD18, CANT1, FLNC, ARHGAP23, PAM, DPY19L1, RPS4XP1, TBX3, GREM1, NT5E, NUDC, HIC1, NKX6-1, MYADM, IFNAR1,
FTLP4, CDC50A, ARHGEF2, PSG4, TOR4A, TWIST2, SMURF2, RP13-539F13.2, UAP1, TBX18, RP11-467J12.2, ADAMTSL1, STEAP1, CITED2, MAGEB2, DBIL5P, ZNF29P, CCDC85B, SPANXN4, FGF5, RP11-388K12.3, PKIA, LPXN, NCOR2, MYOF,
RBMS1, OR4A49P, HOXB2, RAB11FIP5, DKK3, AC009237.17, AC009238.7, RP11-424C20.2, RP5-1053E7.2, KIAA1549L, AC010525.5, ANLN, TFDP1, SRPX, QRFP, TSPYL4, HSPB6, GNAI2, EPB41L2, MRPL50P4, TSLIG3A, IKBIP, HOXC6, RP11-1166P10.1, AMOTL2,
VASN, MMP2, GS1-304P7.2, SYDE1, KCTD10, MME, MTMR2, RP11-90P5.1, HOXD8, CAPN2, SF3B4, FSCN2, FUBP3, RHOQP1, MZT1P1, LMO7, RP4-631H13.6, COL6A2, RP11-692N5.2, RPL5P13, NOX1, SLC25A24, CTD-2282P23.1, SCAND3P1, ACTR3,
EEF1DP2, ZFTA, C2CD2, SRSF9, FBLN7, RELA, CSAG3, MAP4K4, AC006461.2, RP3-511B24.5, ZNRF2P1, ZBTB4, ERGIC1, MOXD1, AC144568.4, RP11-402J6.3, CCDC71L, RNF139, TPT1P1, SPRED2, DNER, VPS26BP1, PGAP4, RP11-159J3.1, OR2S2,
AOX1, MLLT1, KNOP1P4, ASPH, TGFB1, GLIS2, CNTNAP1, HOXD4, MCMBP, CTD-2576F9.1, FOXG1, PCBP1, MXRA7, ATP8B1, AFG3L1P, PATL1, CLIC4, TNFRSF1A, UBQLN4P1, CAVIN1, MTND6P32, SEMA7A, KCNQ5, LAMC1, CT45A11P,
RP1-85D24.3, RAB35, LIMK1, TEX261, CDK2AP1, ACTN1, GLIPR1, ALCAM, CCN1, MMP14, HMGA1, SHROOM3, AC083875.2, QSOX1, ABLIM3, LA16C-60H5.7, BMPER, PACS1, CRIM1, DFFBP1, AL662852.1, AL929561.1, BX248413.1, CR388407.1, CR547123.1,
CR933783.1, PCDHB10, ZFP91, CLMP, CLCA3P, CHRNA9, CTD-2372A4.1, SPHK1, SCHIP1, RBM14, TAS1R1, MAN2B2, FJX1, RP11-989E6.13, EHD1, PCDHGB7, HMGN2P3, COL6A1, HNRNPK, NPR2, DUXAP8, DRP2, MICAL2, TUBB6, AC003989.3,
MAP10, FOXL1, ITGB1, NECTIN3, SYT9, DIAPH3, CSF1, SUMO2P18, BCAR1, RSU1P1, COL6A3, ELF4, CCND1, RP11-804H8.5, SCARF2, KLF16, MTCL3, RIPOR1, MPP4, ZYX, FBLN1, NEK9, KDELR2, OR2M1P, ANKRD13A
